Organism: Saccharomyces cerevisiae
Source: YeastEnrichr library GO Biological Process 2018
Set type: genes annotated to a Gene Ontology biological process

Genes (10):
GAL11, MSN1, MSS11, PHO23, RME1, RXT2, SAP30, SNF2, SNF5, YTA7

Gene list: positive regulation of invasive growth in response to glucose limitation (GO:2000219)
